Organism: Homo sapiens
Source: Gene Ontology annotations
Aspect: biological process
Evidence codes: IEA electronic annotation; ISS sequence or structural similarity

Genes annotated directly: involved in, ISS; IEA (4):
- CRB2 (crumbs cell polarity complex component 2)
- RORB (RAR related orphan receptor B)
- RP1 (RP1 axonemal microtubule associated)
- THY1 (Thy-1 cell surface antigen)

GO term: retinal cone cell development
Development of a cone cell, one of the sensory cells in the eye that reacts to the presence of light. Cone cells contain the photopigment iodopsin or cyanopsin and are responsible for photopic (daylight) vision.
Identifier: GO:0046549
Parent terms: is a eye photoreceptor cell development; part of retinal cone cell differentiation
